# PMC3194179__F3

Organism: Homo sapiens
Source: Harmonizome dataset PFOCR Pathway Figure Associations 2023
Set type: pathway

Ingenuity Pathway Analysis identified MapK as second Top network signaling Hub where the shaded shapes indicate the candidate genes from current study (Pathway Figure Optical Character Recognition, )

Genes (16):
- ADAM19 (ADAM metallopeptidase domain 19)
- ADCY5 (adenylate cyclase 5)
- EBF1 (EBF transcription factor 1)
- FOXN3 (forkhead box N3)
- GPRIN3 (GPRIN family member 3)
- GUCY2C (guanylate cyclase 2C)
- IQGAP2 (IQ motif containing GTPase activating protein 2)
- PAX5 (paired box 5)
- PITX1 (paired like homeodomain 1)
- PSAP (prosaposin)
- SRGAP3 (SLIT-ROBO Rho GTPase activating protein 3)
- STAM (signal transducing adaptor molecule)
- TCF12 (transcription factor 12)
- TCF3 (transcription factor 3)
- TLE1 (TLE family member 1, transcriptional corepressor)
- TNIK (TRAF2 and NCK interacting kinase)

Study: PMC3194179
Link: https://pfocr.wikipathways.org/figures/PMC3194179__F3.html
